18400362-Figure2a
Homo sapiens, Enrichr library GeneSigDB

Study: PMID:18400362
Set type: gene signatures transcribed from tables of published papers
Resource: https://pubmed.ncbi.nlm.nih.gov/22110038/

Genes (15):
CD40 CD40LG CHUK DUSP1 ELP1 IKBKB IKBKGP1 MAP3K1 MAP3K14 NFKB1 NFKBIA RELA TNFAIP3 TRAF3 TRAF6
